StemCell_Paakkonen07_111genes
Homo sapiens, GeneSigDB

Supplement 3b. Genes expressed differentially in odontoblasts and pulp tissue in selected Gene Ontology categories. (Pulp Tissue) The probe sets detecting expression only either in pulp tissue or in odontoblasts were cross-checked to exclude genes with several conflicting probe sets.

Tissue: Stem Cell
Study organism: Human
Platform: affy_U133A
Source paper: PMID 18005044, TableS3b1

Genes (78):
PLXNC1, CNTN1, ECE2, SIGLEC7, IGSF1, ADM, PCDH1, TFAP2C, INHBA, ICAM3, SIPA1, GMDS, CX3CR1, EFNB3, BMP10, CD22, TUSC2, CD2, COL16A1, CCN1, POU4F1, TNFRSF6B, CD1D, RET, CD38,
EFNB2, FASTK, BIRC7, CIDEB, ICAM2, SMURF1, ARHGDIB, LMAN2L, CD84, CD86, DFFB, CALCA, ITGA5, PRX, ZNF3, L1CAM, NPHP4, LGALS4, ARVCF, PRLR, TFIP11, IFNA7, CSF1, TLN2, CHST4,
BAX, CDH13, DSC2, NUDT3, BAD, MAPK8IP2, ITGB2, NMB, VWF, SELE, MPZ, JAM2, SELL, LTB, IFRD2, SCARB1, TRAF5, SPHK2, NEUROG1, SYMPK, SEMA3B, CCL15, CCL5, NUDT2, ITGB4,
BCL2L1, SELP, EFNA4
